GOBP_REGULATION_OF_PROTEIN_BINDING
Mus musculus, MSigDB 2026.2.Mm, GO biological process

regulation of protein binding

Exact source: GO:0043393

Members (12):
Agrn Ddx11 Efhb Gtf2f1 Itgb1bp1 Nvl Psme3ip1 Ptprf Rapgef2 Sympk Trim21 Usp9x
